# chaperone-mediated autophagy translocation complex disassembly (GO:1904764)

Organism: Homo sapiens
Source: miEAA, GO Annotations indirect mature

microRNAs (85):
- hsa-miR-142-5p
- hsa-miR-93-5p
- hsa-miR-548ah-5p
- hsa-miR-448
- hsa-miR-3692-3p
- hsa-miR-149-5p
- hsa-miR-7853-5p
- hsa-miR-5089-3p
- hsa-miR-365b-3p
- hsa-miR-4465
- hsa-miR-4796-3p
- hsa-miR-106b-5p
- hsa-miR-105-5p
- hsa-miR-6509-3p
- hsa-miR-6074
- hsa-miR-877-5p
- hsa-miR-6734-3p
- hsa-miR-5590-3p
- hsa-miR-1914-5p
- hsa-miR-519b-3p
- hsa-miR-503-5p
- hsa-miR-26a-5p
- hsa-miR-4524b-5p
- hsa-miR-33a-5p
- hsa-miR-130b-5p
- hsa-miR-320a-3p
- hsa-miR-6826-3p
- hsa-miR-340-5p
- hsa-miR-4295
- hsa-miR-16-5p
- hsa-miR-3671
- hsa-miR-365a-3p
- hsa-miR-10a-5p
- hsa-miR-32-3p
- hsa-miR-6801-3p
- hsa-miR-324-3p
- hsa-miR-454-3p
- hsa-miR-4524a-5p
- hsa-miR-26b-5p
- hsa-miR-205-5p
- hsa-miR-15a-5p
- hsa-miR-3667-3p
- hsa-miR-106a-3p
- hsa-miR-130b-3p
- hsa-miR-6810-3p
- hsa-miR-33a-3p
- hsa-miR-301b-3p
- hsa-miR-5697
- hsa-miR-195-5p
- hsa-miR-6868-3p
- hsa-miR-3666
- hsa-miR-587
- hsa-miR-17-5p
- hsa-miR-526b-3p
- hsa-miR-301a-3p
- hsa-miR-4436b-5p
- hsa-miR-519d-3p
- hsa-miR-20b-5p
- hsa-miR-15b-5p
- hsa-miR-646
- hsa-miR-607
- hsa-miR-4272
- hsa-miR-497-5p
- hsa-miR-106a-5p
- hsa-miR-424-5p
- hsa-miR-580-3p
- hsa-miR-3609
- hsa-miR-6838-5p
- hsa-miR-1297
- hsa-miR-4307
- hsa-miR-519a-3p
- hsa-miR-338-5p
- hsa-miR-151a-5p
- hsa-miR-3064-3p
- hsa-let-7b-5p
- hsa-miR-6509-5p
- hsa-miR-519c-3p
- hsa-miR-130a-3p
- hsa-miR-802
- hsa-miR-625-3p
- hsa-miR-20a-5p
- hsa-miR-92a-3p
- hsa-miR-331-3p
- hsa-miR-615-3p
- hsa-miR-25-3p
